Organism: Homo sapiens
Source: Human Phenotype Ontology gene annotations
Further genes annotated only to more specific terms: 711

Genes with this phenotype in their diseases (3):
- TTC19 (tetratricopeptide repeat domain 19): mitochondrial complex III deficiency nuclear type 2 (OMIM:615157, 1/4)
- PSEN1 (presenilin 1): semantic dementia (OMIM:600274); Pick disease (OMIM:172700)
- MAPT (microtubule associated protein tau): semantic dementia (OMIM:600274); Pick disease (OMIM:172700)

Phenotype: Abnormal diminished volition
A reduction in willful and motivated goal-directed behavior that is considered the determinant of behavior and adaptation that allows individuals to get started, be energized to perform a sustained and directed action.
Identifier: HP:0000745
Synonyms: Diminished energy; Diminished motivation; Diminished volitional state; Lack of initiative; Lack of motivation; Lacking in initiative
Parent terms: is a Abnormal volitional state
Child terms with annotated genes: Depression (464); Apathy (94); Lethargy (262); Abulia (10); Akinetic mutism (4); Self-neglect (1); Inertia (5); Negativism (9)
